Organism: Mus musculus
Source: RegNetwork

Targets (3):
- Hdac4 (histone deacetylase 4)
- Hdac5 (histone deacetylase 5)
- Kdm1a (lysine (K)-specific demethylase 1A)

Regulator: Mef2d (myocyte enhancer factor 2D)
